Abnormal Rostral-Caudal Axis Patterning MP:0005221
Mus musculus, Enrichr library MGI Mammalian Phenotype Level 4 2024

Set type: genes associated with a phenotype
Resource: http://www.informatics.jax.org/

Genes (65):
- Aph1a (aph1 homolog A, gamma secretase subunit)
- Bmp4 (bone morphogenetic protein 4)
- Bmpr2 (bone morphogenetic protein receptor type 2)
- Bptf (bromodomain PHD finger transcription factor)
- Cc2d2a (coiled-coil and C2 domain containing 2A)
- Ccnf (cyclin F)
- Chd1 (chromodomain helicase DNA binding protein 1)
- Cripto (cripto, EGF-CFC family member)
- Ctnnb1 (catenin beta 1)
- Ctnnbip1 (catenin beta interacting protein 1)
- Ddx6 (DEAD-box helicase 6)
- Dpy30 (dpy-30, histone methyltransferase complex regulatory subunit)
- Epb41l5 (erythrocyte membrane protein band 4.1 like 5)
- Exoc4 (exocyst complex component 4)
- Fgf8 (fibroblast growth factor 8)
- Fgfr1 (fibroblast growth factor receptor 1)
- Foxa2 (forkhead box A2)
- Frs2 (fibroblast growth factor receptor substrate 2)
- Gata4 (GATA binding protein 4)
- Gdf11 (growth differentiation factor 11)
- Gdf3 (growth differentiation factor 3)
- Gli2 (GLI-Kruppel family member GLI2)
- Hand1 (heart and neural crest derivatives expressed 1)
- Hgs (HGF-regulated tyrosine kinase substrate)
- Hira (histone cell cycle regulator)
- Intu (inturned planar cell polarity protein)
- Itga5 (integrin alpha 5 (fibronectin receptor alpha))
- Kdm6a (lysine (K)-specific demethylase 6A)
- Kmt2a (lysine (K)-specific methyltransferase 2A)
- Lfng (LFNG O-fucosylpeptide 3-beta-N-acetylglucosaminyltransferase)
- Lhx1 (LIM homeobox protein 1)
- Mapk1 (mitogen-activated protein kinase 1)
- Mib1 (MIB E3 ubiquitin protein ligase 1)
- Mixl1 (Mix paired-like homeobox)
- Nodal (nodal growth differentiation factor)
- Notch1 (notch 1)
- Nsd1 (nuclear receptor-binding SET-domain protein 1)
- Opa1 (OPA1, mitochondrial dynamin like GTPase)
- Otx2 (orthodenticle homeobox 2)
- Pcgf6 (polycomb group ring finger 6)
- Pgap6 (post-glycosylphosphatidylinositol attachment to proteins 6)
- Plpp3 (phospholipid phosphatase 3)
- Prdm15 (PR domain containing 15)
- Prkci (protein kinase C, iota)
- Pten (phosphatase and tensin homolog)
- Ptk2 (PTK2 protein tyrosine kinase 2)
- Ptpn11 (protein tyrosine phosphatase, non-receptor type 11)
- Qki (quaking, KH domain containing RNA binding)
- Rasa1 (RAS p21 protein activator 1)
- Six3 (sine oculis-related homeobox 3)
- Slc2a1 (solute carrier family 2 (facilitated glucose transporter), member 1)
- Smad1 (SMAD family member 1)
- Smad2 (SMAD family member 2)
- Smad5 (SMAD family member 5)
- Sox17 (SRY (sex determining region Y)-box 17)
- T (brachyury, T-box transcription factor T)
- Tcf7l1 (transcription factor 7 like 1 (T cell specific, HMG box))
- Tctn1 (tectonic family member 1)
- Tctn2 (tectonic family member 2)
- Tenm4 (teneurin transmembrane protein 4)
- THUMPD3-AS1
- Wls (wntless WNT ligand secretion mediator)
- Wnt3 (WNT family member 3)
- Wnt3a (WNT family member 3A)
- Zic3 (zinc finger protein of the cerebellum 3)
